ZNF84 (zinc finger protein 84)
Homo sapiens, ChEA3, ARCHS4 co-expression library

Content: the 300 genes whose expression follows the factor's most closely across public RNA-seq samples

Co-expressed genes (300):
SOX11, MLLT11, NREP, TUBA1A, FNBP1L, TTC3, SOX4, STMN1, CRMP1, PFN2, MAP2, FZD3, SSBP2, MARK1, TIA1, GSTA4, WSB1, ENAH, MAP1B, DPYSL2, WNK3, CBX5, CXADR, TUBB2B, TCF4,
POU3F2, CLASP2, MARCHF6, ZNF254, FOXG1, MORF4L1, ATAT1, RUFY3, HDAC2, ZNF532, CSRNP3, TRIM2, DPYSL5, MARCKS, SZRD1, RAB1B, OAZ1, ZNF260, PGAP1, ABI2, IFT81, NBEA, CEP170, TMSB15A, NOVA1,
ANXA11, CAPZB, WDR1, ZNF708, TAGLN2, MAGI1, MAGED4B, FEZ1, ZC2HC1A, PCDHB2, BAZ2B, LRRC49, ZNF195, DCX, KIF21A, MYEF2, ST8SIA2, KIDINS220, LRRC40, PIK3R3, SDF4, CDH2, NUCB1, KIAA0408, PTBP2,
GDAP1, FXYD6, PTPRD, CAPNS1, RUNX1T1, RAB5C, TLN1, SRP9, GRPEL2P1, GNG2, ARPC1B, SANBR, DNM2, KAT6B, ZNF292, ZNF286B, NFIA, MSANTD3-TMEFF1, ZNF286A, NCAM1, PFN1, KBTBD6, PPP6R1, TP53BP1, TRIM36,
ZNF608, KDM5B, ZNF197, EPHA3, IRAK1, NHSL1, LRP10, ZNF117, POU3F3, UPF1, RBFOX2, PCDH11X, NAP1L3, RO60, RUFY2, ADGRL3, RCN2, MVP, SCN3A, KLHL7, AUTS2, RTN1, MAPK10, SLC16A14, TCF12,
ZKSCAN1, VEZT, PDS5B, TMBIM1, INA, SRSF6, MYH9, JPT1, STOX2, PAK5, CAPN1, ACVR2A, BTF3L4, TMEM35A, MGAT1, FIGN, LRRC59, HSDL1, MGAT4B, APC, RSPRY1, RPS6KA4, CTNNA2, ELF4, MSN,
BRWD1, TSPYL5, ZNF644, KLHL23, GNAI2, EFHD2, PKIA, TUBB3, ADD2, ARHGDIA, TAGLN3, FAM110B, ISY1-RAB43, ZNF738, ZNF677, AKAP9, CYBA, S100A11, PNMA8A, KIAA1586, TNFRSF1A, ZNF726, MBIP, N4BP2, FSD1L,
CEP95, ANK2, RAB35, FGF13, TCEAL7, ZYX, EIF5A, FLII, EHBP1L1, LASP1, ZBTB7B, MYO1C, ARPC4, TOX3, GNB2, MAGED1, N4BP2L2, ZNF91, USPL1, EFR3B, CCDC112, ELAVL4, NUDT11, MOGS, PNPLA6,
CORO1B, CHD7, SBNO2, P4HB, POLI, ANKRD36, CCSER1, EPHA4, ROBO1, U2AF2, TRIM25, MPPED2, PLP2, REEP1, YWHAQ, PAK3, EEF1D, PGAP6, NUDT3, PPFIA2, TSC22D1, RANBP17, AASDHPPT, ACTN1, CCDC90B,
ZNF529, CCDC88A, ZDHHC15, LAMP1, GRIA4, OGFR, VASP, APH1A, KLF16, TMED9, PHIP, MMP16, PXN, CALM2, FURIN, FGFR1OP2P1, ZNF536, NACC1, MAGED4, BEX4, ZNF300, MAPK8, SBNO1, MORN4, ESRRA,
ZNF43, ATXN7L3B, TFE3, CEBPB, BPTF, USP11, TAF7, MRPL42, HLA-A, ZNF154, ACTN4, NVL, KIAA1549, DYNC1I2, TGFB1, ELAVL2, VN1R76P, CHMP4B, DDX5, NELFB, MINK1, MAP2K2, FBRS, ZNF518A, MACROH2A2,
ZNF737, ETNK1, ARAP1, GRK6, HLTF, MAGI2, INF2, ZFHX4, MTF2, FUT9, HNRNPDL, FAM117B, CSNK1G2, ADNP, SCHIP1, EPM2AIP1, NKTR, HFM1, MAPKAPK2, SRSF3, ZNF626, ASXL3, MORF4L2, DAAM1, SMARCAD1
